Organism: Saccharomyces cerevisiae
Source: YeastEnrichr library GO Biological Process 2018
Set type: genes annotated to a Gene Ontology biological process

Genes (22):
DJP1, MDM10, MGR2, MIM1, MIM2, MMM1, OXA1, SAM35, SAM37, SAM50, SDH3, TIM10, TIM12, TIM13, TIM18, TIM22, TIM54, TIM8, TIM9, TOM22, TOM7, TOM70

Gene list: establishment of protein localization to mitochondrial membrane (GO:0090151)
